Organism: Homo sapiens
Source: Harmonizome
Protein domains predicted for gene products based on sequence similarity to known domain signatures

Bromodomain transcription factor: SUPT7L, TAF3, TAF8
Domain of unknown function DUF4463: TMEM63A, TMEM63B, TMEM63C
Voltage-dependent calcium channel, L-type, alpha-1D subunit: CACNA1D
Cerebellar degeneration-related protein 2: CDR2L, LOC101060399
Ribosomal protein L11/L12: MRPL11, RPL12
Cip1-interacting zinc finger protein: CIZ1
Chromatin assembly factor 1 subunit A, N-terminal: CHAF1A
Secretoglobin family 1C member 1/2: SCGB1C1
Cilia BBSome complex subunit 10: BBIP1
Dynein light chain, type 1/2: DNAL4, DYNLL1, DYNLL2
Leucine-tRNA ligase: LARS2
NADH ubiquinone oxidoreductase, F subunit: NDUFV1
NADH:ubiquinone oxidoreductase, 75kDa subunit, conserved site: NDUFS1
Tumour necrosis factor receptor 10: TNFRSF10A, TNFRSF10B, TNFRSF10C, TNFRSF10D
SRC kinase signalling inhibitor 1: SRCIN1
Heme-NO binding: GUCY1A2, GUCY1A1, GUCY1B1
Formiminotransferase, C-terminal subdomain: FTCD
Domain of unknown function DUF625: PPP4R3A, PPP4R3B
Membrane transport protein, MMPL domain: DISP3
Translation-associated RNA-binding, predicted: MCTS1
Spot 14 family: MID1IP1, THRSP
Peroxisome biogenesis factor 10: PEX10
Shal-type voltage-gated potassium channels: KCND1, KCND2, KCND3
Exocyst complex component Sec10-like: EXOC5
Ribosomal protein L36: MRPL36
Beta 2 adrenoceptor: ADRB2
Aldehyde oxidase/xanthine dehydrogenase: AOX1, XDH
Transient receptor potential cation channel subfamily M member 1: TRPM1
Ribosomal protein L22e: RPL22, RPL22L1
Phosphatase and actin regulator 2: PHACTR2

Collection: InterPro Predicted Protein Domain Annotations
